Disease: global developmental delay with speech and behavioral abnormalities
Species: Homo sapiens
Database: GenCC gene-disease validity submissions
Identifier: MONDO:0030995

Genes (1):
- TNRC6B (trinucleotide repeat containing adaptor 6B): moderate (autosomal dominant, Ambry Genetics); strong (autosomal dominant, Labcorp Genetics (formerly Invitae)) PMID:26236334 PMID:27824329; strong (autosomal dominant, PanelApp Australia) PMID:25228304 PMID:25363768; strong (autosomal dominant, G2P) PMID:32152250
